Organism: Homo sapiens
Source: Enrichr library PFOCR Pathways 2023
Set type: genes read from a pathway figure of a published paper
Resource: https://pfocr.wikipathways.org/

Genes (29):
- JUN (Jun proto-oncogene, AP-1 transcription factor subunit)
- CRY1 (cryptochrome circadian regulator 1)
- RPL27 (ribosomal protein L27)
- NFIL3 (nuclear factor, interleukin 3 regulated)
- RPL3 (ribosomal protein L3)
- HSP90AA1 (heat shock protein 90 alpha family class A member 1)
- C3 (complement C3)
- RPL24 (ribosomal protein L24)
- BCL2L11 (BCL2 like 11)
- ATF3 (activating transcription factor 3)
- RPL17 (ribosomal protein L17)
- MMP9 (matrix metallopeptidase 9)
- MYOT (myotilin)
- RPL12 (ribosomal protein L12)
- NSA2 (NSA2 ribosome biogenesis factor)
- DRD2 (dopamine receptor D2)
- HSPA1A (heat shock protein family A (Hsp70) member 1A)
- DBP (D-box binding PAR bZIP transcription factor)
- CD19 (CD19 molecule)
- NMB (neuromedin B)
- CIART (circadian associated repressor of transcription)
- RPL29 (ribosomal protein L29)
- HSPA8 (heat shock protein family A (Hsp70) member 8)
- FGF2 (fibroblast growth factor 2)
- RPL17-PS8
- FGR (FGR proto-oncogene, Src family tyrosine kinase)
- CD80 (CD80 molecule)
- TMOD4 (tropomodulin 4)
- HSPA1B (heat shock protein family A (Hsp70) member 1B)

Gene set: PMC7190874 F4
Study: PMC7190874
